Organism: Danio rerio
Source: FishEnrichr library GO Biological Process 2018
Set type: genes annotated to a Gene Ontology biological process

Genes (13):
- pi4kaa (phosphatidylinositol 4-kinase, catalytic, alpha a)
- pi4kab (phosphatidylinositol 4-kinase, catalytic, alpha b)
- pi4kb (phosphatidylinositol 4-kinase, catalytic, beta)
- pik3c2a (phosphatidylinositol-4-phosphate 3-kinase, catalytic subunit type 2 alpha)
- pik3c2b (phosphatidylinositol-4-phosphate 3-kinase, catalytic subunit type 2 beta)
- pik3c2g (phosphatidylinositol-4-phosphate 3-kinase catalytic subunit type 2 gamma)
- pik3c3 (phosphatidylinositol 3-kinase, catalytic subunit type 3)
- pik3ca (phosphatidylinositol-4,5-bisphosphate 3-kinase, catalytic subunit alpha)
- pik3cb (phosphatidylinositol-4,5-bisphosphate 3-kinase, catalytic subunit beta)
- pik3cd (phosphatidylinositol-4,5-bisphosphate 3-kinase, catalytic subunit delta)
- pik3cg (phosphatidylinositol-4,5-bisphosphate 3-kinase, catalytic subunit gamma)
- si:rp71-17i16
- zgc:158659 (zgc:158659)

Gene set: inositol lipid-mediated signaling (GO:0048017)
